Organism: Drosophila melanogaster
Source: Alliance of Genome Resources curated wild-type expression

Genes expressed here (1):
- mod (modulo): (embryonic stage 8, immunohistochemistry) PMID:1425581; (embryonic stage 9, immunohistochemistry) PMID:1425581; 1 more

Structure: mitotic domain 23
Small, unpaired mitotic domain which, in the just-cellularized blastoderm, occupies the anterior tip of the embryo.
Identifier: FBbt:00000082
Synonyms: mitotic domain delta14-23
Parent terms: is a mitotic domain; part of stage 9 embryo
